Organism: Sus scrofa
Source: Gene Ontology annotations
Aspect: cellular component
Evidence codes: IEA electronic annotation

Genes annotated directly (1):
- RNMT (RNA guanine-7 methyltransferase): part of, IEA

GO term: mRNA cap methyltransferase RNMT:RAMAC complex
A protein complex that consists of RNA guanine-7 methyltransferase (RNMT) and RNA guanine-7 methyltransferase activating subunit (RAMAC) and is involved in mRNA cap methylation.
Identifier: GO:0160130
Parent terms: is a methyltransferase complex
